Compound: COMBRETASTATIN
Species: Homo sapiens
Database: Probes & Drugs

Targets (15):
- TUBA3C (tubulin alpha 3c): biochemical pActivity 5.3
- TUBA4A (tubulin alpha 4a): biochemical pActivity 5.3
- TUBB2A (tubulin beta 2A class IIa): biochemical pActivity 5.3
- TUBB8 (tubulin beta 8 class VIII): biochemical pActivity 5.3
- TUBB3 (tubulin beta 3 class III): biochemical pActivity 5.3
- TUBA1A (tubulin alpha 1a): biochemical pActivity 5.3
- TUBB (tubulin beta class I): biochemical pActivity 5.3
- TUBB2B (tubulin beta 2B class IIb): biochemical pActivity 5.3
- TUBA1B (tubulin alpha 1b): biochemical pActivity 5.3
- TUBB4B (tubulin beta 4B class IVb): biochemical pActivity 5.3
- TUBA3E (tubulin alpha 3e): biochemical pActivity 5.3
- TUBB1 (tubulin beta 1 class VI): biochemical pActivity 5.3
- TUBB6 (tubulin beta 6 class V): biochemical pActivity 5.3
- TUBB4A (tubulin beta 4A class IVa): biochemical pActivity 5.3
- TUBA1C (tubulin alpha 1c): biochemical pActivity 5.3
